InterPro Predicted Protein Domain Annotations
Organism: Homo sapiens
Source: Harmonizome
Protein domains predicted for gene products based on sequence similarity to known domain signatures

## Syntaxin-11
Genes: STX11

## Timeless protein
Genes: TIMELESS

## Sec63 domain
Genes: ASCC3, HFM1, SEC63, SNRNP200

## Associate of Myc 1
Genes: MYCBP

## Uncharacterised domain CHP00451
Genes: DKC1, MCTS1

## L-selectin
Genes: SELL

## Mevalonate/galactokinase
Genes: FCSK, GALK1, GALK2, MVK

## Annexin V
Genes: ANXA5

## KAP P-loop
Genes: KIDINS220

## Acid ceramidase-like
Genes: ASAH1, NAAA

## Domain of unknown function DUF4217
Genes: DDX10, DDX18, DDX31, DDX55

## Thymosin beta-4, metazoa
Genes: TMSB10, TMSB15A, TMSB4X, TMSB4Y

## CXC chemokine receptor 1
Genes: CXCR1

## 5'-3' exoribonuclease 1
Genes: XRN1

## Suppressor of fused C-terminal
Genes: SUFU

## Leucine carboxyl methyltransferase 1, LCMT1
Genes: LCMT1

## Caveolin-1
Genes: CAV1

## Galanin receptor 3
Genes: GALR3

## Xylosyltransferase
Genes: XYLT1, XYLT2

## L27-1
Genes: DLG1

## Leucine aminopeptidase/peptidase B
Genes: LAP3, NPEPL1

## Centromere protein W
Genes: CENPW

## Protein S100-A13
Genes: S100A13

## Peptidase M8, leishmanolysin
Genes: LMLN

## Ornithine aminotransferase
Genes: OAT

## Lethal giant larvae homologue 2
Genes: LLGL1, LLGL2, STXBP5, STXBP5L

## Rad9/Ddc1
Genes: RAD9A, RAD9B

## Osteopontin
Genes: SPP1

## HMW kininogen
Genes: KNG1

## Basigin
Genes: BSG

